Organism: Homo sapiens
Source: Enrichr library Elsevier Pathway Collection
Set type: genes taking part in a curated pathway
Resource: http://www.transgene.ru/disease-pathways/

Genes (30):
CD4, MITF, DDR1, FAS, VDR, MC1R, MTHFR, PDGFRA, GSTT1, NOS2, FASLG, NLRP1, NFE2L2, PRO2268, GZMB, PTGS2, COMT, AIRE, IL4, GSTM1, ACE, IL10, TSLP, TNF, KIT,
MBL2, CAT, HLA-G, CTLA4, PTPN22

Set: Genes with Mutations Associated with Vitiligo
